Organism: Homo sapiens
Source: MSigDB 2026.2.Hs, GO biological process

Members (1530):
ABCA12, ABHD15, ABI2, ABL1, ACADVL, ACAT1, ACER1, ACTA1, ACTA2, ACTB, ACTC1, ACTG1, ACTG2, ACTL8, ACTN2, ACTN3, ACVR1, ACVR2A, ACVR2B, ACVRL1, ADAM17, ADAM7, ADAM8, ADAM9, ADAMTS12,
ADAMTS5, ADAMTS7, ADAMTS9, ADD1, ADGRG6, ADGRV1, ADIPOR1, ADPRHL1, AFDN, AGPAT2, AGRN, AGT, AGTR2, AHDC1, AHSG, AIRE, AJAP1, AKAP13, AKAP6, AKIRIN1, AKNA, AKR1C1, AKR1C2, AKR1C3, AKT1,
AKT2, ALDH1A2, ALDH3A2, ALDOC, ALOX12, ALOX12B, ALOX15, ALOX15B, ALOX5, ALOXE3, ALPK2, ALPK3, ALPL, ALX1, ALX4, AMELX, AMELY, AMER2, AMOTL2, AMTN, ANKH, ANKRD1, ANKRD24, ANO6, ANXA1,
ANXA4, ANXA7, APC, APCDD1, APELA, APLF, APLNR, APOLD1, AQP1, AQP11, AQP3, ARB2A, ARG2, ARHGAP12, ARHGAP24, ARHGAP35, ARID5B, ARL13B, ARRB2, ARTN, ARX, ASAH1, ASB2, ASCL1, ASCL2,
ASCL3, ASCL4, ASCL5, ASPN, ATF2, ATF4, ATG4B, ATOH8, ATP2A2, ATP2B1, ATP2C1, ATP6AP2, ATP7A, ATRAID, AXIN2, BAD, BAMBI, BASP1, BBS4, BBS5, BBS7, BCCIP, BCL10, BCL2, BCL9L,
BCOR, BCR, BDH2, BFSP1, BGLAP, BLTP1, BMAL1, BMP1, BMP10, BMP2, BMP2K, BMP4, BMP5, BMP6, BMP7, BMPER, BMPR1A, BMPR1B, BMPR2, BMX, BNC1, BRCA2, BRD3, BRSK1, BRSK2,
BSG, BTBD7, BTG1, BTK, CACNA1G, CACYBP, CALB1, CALML5, CALR, CAMSAP3, CARMIL2, CARMN, CASP14, CASP3, CASP6, CASQ1, CASR, CAT, CAV1, CAV2, CAV3, CBFA2T2, CBR1, CBY1, CCDC154,
CCDC18, CCDC39, CCDC40, CCDC78, CCDC88C, CCL3, CCM2, CCN1, CCN2, CCN3, CCN4, CCNB1, CCNO, CCNT2, CCR1, CD151, CD24, CD34, CD44, CD63, CDC42, CDC73, CDH2, CDH3, CDH5,
CDHR2, CDK1, CDK6, CDON, CDSN, CDX1, CDX2, CEACAM1, CEBPB, CELSR1, CEMP1, CEP152, CEP290, CEP63, CER1, CERS3, CES1, CFAP100, CFLAR, CFTR, CHADL, CHI3L1, CHRD, CHRNA1, CHRND,
CITED1, CITED2, CLASP1, CLASP2, CLDN1, CLDN19, CLDN3, CLDN4, CLDN5, CLEC3B, CLIC4, CLOCK, CLRN2, CNN3, CNTNAP1, COBL, COL11A1, COL11A2, COL12A1, COL17A1, COL18A1, COL1A1, COL2A1, COL3A1, COL4A1,
COL4A2, COL5A1, COL5A2, COL6A1, COL7A1, COL8A1, COMP, COPS3, CORO1C, CPS1, CPT1A, CRABP2, CRB2, CREB3L2, CRELD1, CRIP1, CRLF1, CRYGD, CSF1R, CSNK2B, CSRP1, CSRP2, CSRP3, CSTA, CTDP1,
CTDSPL2, CTNNB1, CTNND1, CTR9, CTSB, CTSH, CTSZ, CUL1, CUL3, CUL4A, CUL4B, CUL7, CXADR, CXCL10, CYP1A1, CYP1B1, CYP26B1, CYP26C1, CYP27B1, CYSRT1, DAB2, DAB2IP, DACT1, DACT2, DAG1,
DAND5, DCAF13, DCHS1, DCHS2, DCT, DDB1, DDR1, DDR2, DDRGK1, DDX17, DDX5, DEAF1, DEUP1, DGAT2, DHCR24, DHRS9, DIPK2A, DKK1, DLC1, DLG5, DLL1, DLL4, DLX3, DMBT1, DMD,
DMRT1, DNAAF1, DNAAF19, DNPH1, DSC1, DSG1, DSG2, DSP, DSPP, DUSP1, DUSP10, DUSP2, DUSP4, DUSP5, DVL1, DVL2, DYRK1B, E2F4, E2F7, E2F8, ECE1, ECM1, EDA2R, EDAR, EDF1,
EDN1, EDNRA, EEF2, EFEMP1, EFEMP2, EFNA1, EFNA5, EFNB2, EGF, EGR1, EGR2, EHF, EIF2AK3, ELAPOR2, ELL3, ELOVL1, EMP1, EMP2, ENAM, ENG, ENPP1, EOMES, EPB41L5, EPCAM, EPHA2,
EPHA3, EPHA4, EPHB1, EPPK1, EPYC, ERBB4, ERBIN, ERCC2, ERCC3, EREG, ERRFI1, ESRP1, ETV4, EVC, EVPL, EXPH5, EXTL3, EYA2, EZH2, EZR, F11R, F2RL1, FA2H, FABP5, FAM20A,
FAM20C, FAT4, FBN1, FBN2, FBXL15, FBXL17, FBXO11, FBXO22, FBXO5, FER, FER1L6, FERMT1, FERMT2, FES, FGF1, FGF10, FGF12, FGF2, FGF23, FGF3, FGF4, FGF7, FGF8, FGFR1, FGFR2,
FGFR3, FHL2, FHOD3, FIGNL2, FKBP1A, FLG, FLG2, FLNA, FLOT2, FLRT3, FN1, FN3K, FOLR1, FOXA1, FOXA2, FOXB1, FOXC1, FOXC2, FOXD1, FOXE1, FOXE3, FOXF1, FOXF2, FOXH1, FOXI3,
FOXJ1, FOXJ2, FOXL2, FOXM1, FOXN1, FOXN4, FOXP1, FOXP2, FOXP3, FRS2, FRZB, FST, FSTL1, FTO, FUZ, FZD3, FZD7, FZD9, G6PD, GAL, GAS6, GATA1, GATA3, GATA4, GATA5,
GATA6, GBA1, GCNT2, GDF11, GDF2, GDF3, GDF5, GDF6, GDF7, GDNF, GFAP, GHR, GHRL, GHSR, GJA1, GJA5, GJB5, GJB6, GLI1, GLI2, GLIPR2, GNAS, GPC1, GPC3, GPLD1,
GPM6B, GPR161, GPR82, GPX1, GREB1, GREB1L, GREM1, GRHL1, GRHL2, GRHL3, GRXCR1, GSC, GSC-DT, GSK3A, GSK3B, GSTA1, GSTA2, GSTK1, GSTM3, GUCA2B, HACD1, HAND1, HAND2, HAS2, HBEGF,
HCK, HCN4, HDAC1, HDAC2, HDAC3, HDAC9, HES1, HES5, HES7, HEY1, HEY2, HEYL, HGF, HIF1A, HLA-DRB1, HMGA2, HMGCS2, HNF1B, HNRNPAB, HNRNPH3, HOPX, HOXA11, HOXA7, HOXB13, HOXB7,
HOXC11, HOXD11, HOXD3, HPN, HPSE, HRAS, HRNR, HS3ST3A1, HS3ST3B1, HSF4, HTN1, HTR2B, HYAL1, HYAL2, HYAL3, IBSP, ICAM1, ID2, IFITM5, IFNG, IFT122, IFT22, IFT27, IFT54, IGF1,
IGF2, IGFBP5, IGSF8, IHH, IKBKB, IKZF1, IKZF3, IL13, IL17A, IL17F, IL17RD, IL18, IL1B, IL20, IL6, IL6R, IL6ST, INHBA, INHBE, INSM1, INTU, IPO7, IQGAP1, IRF6, IRX1,
IRX2, IRX3, ISG15, ISL1, ITGA2, ITGA3, ITGA4, ITGA5, ITGA6, ITGA7, ITGA8, ITGAM, ITGAV, ITGAX, ITGB1, ITGB2, ITGB3, ITGB4, ITGB5, ITGB8, IVL, JAG1, JAG2, JAK2, JPH2,
KANK2, KAT2A, KAT5, KAT8, KBTBD8, KCNK2, KCNQ1, KCTD10, KDF1, KDM1A, KDM2B, KDM5B, KDM6B, KDR, KIF16B, KIF26B, KL, KLF15, KLF4, KLF7, KLHL12, KLHL3, KLHL40, KLHL41, KLK14,
KLK5, KLK7, KPLCE, KRAS, KRIT1, KRT1, KRT10, KRT12, KRT13, KRT14, KRT15, KRT16, KRT17, KRT19, KRT2, KRT20, KRT23, KRT24, KRT25, KRT26, KRT27, KRT28, KRT3, KRT31, KRT32,
KRT33A, KRT33B, KRT34, KRT35, KRT36, KRT37, KRT38, KRT39, KRT4, KRT40, KRT5, KRT6A, KRT6B, KRT6C, KRT7, KRT71, KRT72, KRT73, KRT74, KRT75, KRT76, KRT77, KRT78, KRT79, KRT8,
KRT80, KRT81, KRT82, KRT83, KRT84, KRT85, KRT86, KRT9, KRTAP5-9, KRTAP6-1, KRTAP6-2, KRTAP6-3, KRTDAP, LAMA3, LAMB1, LAMB3, LAMC1, LAMC2, LATS1, LBH, LBX2, LCE1A, LCE1B, LCE1C, LCE1D,
LCE1E, LCE1F, LCE2A, LCE2B, LCE2C, LCE2D, LCE3A, LCE3B, LCE3C, LCE3D, LCE3E, LCE4A, LCE5A, LCE7A, LCN2, LDLRAD4, LEF1, LEMD2, LEO1, LEP, LFNG, LGALS3, LGR4, LHX1, LIF,
LIN7C, LIPK, LIPM, LIPN, LMO4, LMOD3, LORICRIN, LOXL2, LOXL3, LPL, LRG1, LRP2, LRP5, LRP6, LRRC10, LRRC17, LSR, LTA4H, LTF, LUM, LUZP1, MACROH2A1, MACROH2A2, MAD2L2, MAF,
MAFB, MAFF, MAFG, MAGED1, MAGI1, MAGI2, MAML1, MANSC4, MAP1B, MARCKS, MARK1, MARVELD2, MBD1, MBD2, MBD3, MBOAT2, MCIDAS, MCRIP1, MCUB, MDK, MDM4, MED1, MEF2C, MEGF10, MEGF8,
MEIS1, MEOX1, MEOX2, MEPE, MESD, MESP1, MESP2, MEST, MET, MFSD2A, MGP, MICAL2, MINPP1, MIR1-1, MIR10A, MIR125A, MIR125B1, MIR130A, MIR138-1, MIR142, MIR143, MIR144, MIR145, MIR149, MIR150,
MIR15B, MIR16-1, MIR181A2, MIR181B1, MIR18A, MIR18B, MIR195, MIR199A1, MIR199B, MIR19A, MIR19B1, MIR200B, MIR200C, MIR202, MIR204, MIR208A, MIR21, MIR221, MIR222, MIR23A, MIR24-1, MIR25, MIR29B1, MIR302A, MIR302B,
MIR326, MIR342, MIR34A, MIR372, MIR379, MIR495, MIR499A, MIR509-1, MIR518B, MIR519D, MIR541, MIR548C, MIR573, MIR590, MIR873, MIR99B, MIXL1, MKKS, MKS1, MMP12, MMP13, MMP14, MMP15, MMP2, MMP20,
MMP8, MMP9, MMRN2, MNX1, MRTFA, MRTFB, MSC, MSGN1, MSI1, MSN, MSTN, MSX1, MSX2, MTHFD1, MTHFD1L, MTHFR, MTOR, MTPN, MTSS1, MUSTN1, MYADM, MYBPC3, MYC, MYF5, MYF6,
MYH11, MYH14, MYH15, MYH6, MYH7, MYL11, MYL2, MYL3, MYL6, MYL6B, MYL7, MYLK, MYLK2, MYLK3, MYO1E, MYO3B, MYO6, MYO9A, MYOCD, MYOD1, MYOG, MYOM1, MYOM2, MYORG, MYOZ1,
MYOZ2, MYOZ3, NACA, NANOG, NBR1, NCAM1, NCLN, NCOA1, NCOA2, NCOA3, NDP, NDRG3, NDRG4, NDUFV2, NEB, NEBL, NELL1, NEURL1, NEUROD1, NEUROG3, NF1, NF2, NFATC2, NFE2L1, NFIA,
NFIB, NFKBIZ, NHERF1, NKD1, NKX2-1, NKX2-5, NKX2-6, NKX3-1, NKX3-2, NKX6-1, NME2, NODAL, NOG, NOLC1, NOMO1, NOMO3, NOS3, NOTCH1, NOTCH2, NOTCH4, NOTUM, NPHP3, NPHS1, NPHS2, NPNT,
NPPA, NPPB, NPPC, NPR2, NPY, NR1D2, NR1H4, NR2F2, NR5A1, NR5A2, NRAP, NRARP, NRBP1, NRG1, NRP1, NRP2, NRTN, NSRP1, NSUN2, NT5E, NTF4, NTN4, NTRK1, NUMA1, OBSL1,
OC90, ODAPH, OGN, OLFM1, OPHN1, OPN3, OPTC, OSR1, OSR2, OTOL1, OTOP1, OTOR, OTUD5, OVOL1, OVOL2, OVOL3, OXCT1, P2RX7, PAF1, PAFAH1B1, PAK1, PALS1, PARP1, PARP2, PAX2,
PAX4, PAX6, PAX7, PAX8, PAXIP1, PCK1, PCK2, PCNA, PDCD10, PDCD4, PDCD6, PDE2A, PDE4D, PDGFA, PDGFB, PDGFD, PDGFRA, PDGFRB, PDLIM5, PDPK1, PDPN, PDX1, PDZD7, PECAM1, PEF1,
PERCC1, PERP, PGK1, PGM5, PGRMC2, PHACTR4, PHLDB2, PHOSPHO1, PHOX2B, PI3, PIH1D1, PIK3CD, PIM1, PIP5K1A, PITX2, PKD1, PKD2, PKDCC, PKHD1, PKP1, PKP2, PKP3, PLA2G10, PLAAT1, PLAAT3,
PLCB1, PLEC, PLET1, PLK4, PLOD1, PLS1, PLXNA2, PLXNA4, PLXNB2, PODXL, POF1B, POGLUT1, POLR1B, POPDC1, POR, POU2F3, POU3F3, POU4F1, POU4F2, POU5F1, PPARA, PPARD, PPARG, PPARGC1A, PPP1R16B,
PPP2CA, PPP2R3A, PPP3CA, PPP3CB, PRICKLE1, PRKAA1, PRKCH, PRKD2, PRKG2, PRKX, PRMT1, PROC, PROM1, PROX1, PROX2, PTCH1, PTEN, PTER, PTF1A, PTGER1, PTH, PTHLH, PTK2, PTK2B, PTK6,
PTN, PTPN11, PTPRC, PTPRO, PUS7, PYY, QKI, RAB10, RAB13, RAB25, RADIL, RALA, RANBP3L, RAP1A, RAP1B, RAP1BL, RAP2C, RAPGEF1, RAPGEF2, RAPGEF3, RARA, RARG, RASAL2, RASIP1, RB1,
RBM24, RBP2, RBP4, RBPJ, RBX1, RCAN1, RCN3, RDX, REG3A, REG3G, REST, RET, RFLNA, RFLNB, RFX3, RFX6, RGCC, RGS2, RGS4, RHBDF2, RHCG, RHEB, RHOA, RHOB, RHOC,
RILPL1, RILPL2, RIPK4, RIPPLY1, RIPPLY2, RNF207, ROBO1, ROBO2, ROBO4, ROCK1, ROCK2, RORC, ROS1, RPL3L, RPS6KA6, RPTOR, RREB1, RTF1, RTL1, RTN4, RUNX1, RUNX2, RUNX3, RXRA, RXRB,
RYR1, RYR2, S100A4, S100A7, S100B, S1PR1, S1PR2, S1PR3, SACK1A, SACK1D, SALL1, SAPCD2, SBDS, SCEL, SCIN, SCN5A, SCRIB, SCUBE1, SCX, SDC4, SDCBP, SDHAF2, SECTM1, SELENON, SEMA3A,
SEMA3C, SEMA3D, SEMA3E, SEMA3F, SEMA4C, SERPINB7, SERPINE1, SETD2, SETDB2, SETSIP, SFN, SFRP1, SFRP2, SFRP4, SGCD, SGCG, SGCZ, SGMS2, SGPP1, SH3BP1, SH3PXD2B, SHH, SHOC2, SHOX2, SIK1,
SIM1, SIPA1L3, SIRT1, SIRT2, SIRT6, SIX1, SIX2, SIX3, SIX4, SKI, SKIL, SKP1, SLC20A2, SLC22A1, SLC22A6, SLC24A3, SLC24A4, SLC26A2, SLC39A10, SLC39A12, SLC39A13, SLC39A14, SLC39A2, SLC39A6, SLC39A7,
SLC44A4, SLC4A2, SLC4A7, SLC8A1, SLC9A2, SLIT2, SMAD1, SMAD2, SMAD3, SMAD4, SMAD5, SMAD6, SMAD7, SMO, SMURF1, SNAI1, SNAI2, SNORC, SNX19, SOD1, SORBS2, SORL1, SOX10, SOX11, SOX15,
SOX17, SOX18, SOX2, SOX4, SOX5, SOX6, SOX7, SOX8, SOX9, SP6, SPI1, SPINK5, SPINT1, SPINT2, SPP1, SPRED1, SPRED2, SPRED3, SPRR1A, SPRR1B, SPRR2B, SPRR2D, SPRR2E, SPRR2F, SPRR2G,
SPRR3, SPRR5, SPRY1, SPRY2, SPSB3, SPTBN4, SPTLC2, SRC, SRF, SRGN, SRPK3, SRSF6, SSBP3, ST14, STARD13, STAT1, STATH, STC1, STC2, STIL, STIM1, STOX1, STRA6, STRC, STS,
STX2, SULF1, SULF2, SULT1B1, SULT2B1, SVEP1, SVIL, SYNE4, TACSTD2, TAF10, TAGLN, TAGLN2, TAPT1, TASOR, TBC1D32, TBX1, TBX18, TBX19, TBX2, TBX20, TBX3, TBX5, TBX6, TBXT, TCAP,
TCF15, TCF21, TCF23, TCF7L2, TCOF1, TDRD7, TEAD2, TENT5A, TFAP2A, TFAP2B, TGFB1, TGFB1I1, TGFB2, TGFB3, TGFBI, TGFBR1, TGFBR2, TGFBR3, TGFBR3L, TGM1, TGM3, TGM5, TIAM1, TIE1, TIMELESS,
TIMP1, TJP1, TJP2, TJP3, TLR9, TMEFF2, TMEM100, TMEM107, TMEM119, TMEM132E, TMEM59L, TMEM79, TMOD1, TNC, TNF, TNFRSF1A, TNN, TNNC1, TNNI3, TNNT2, TOLLIP, TOMM70, TOR1A, TP53, TP63,
TP73, TPM1, TPP1, TPPP3, TPRN, TRADD, TRAF6, TRIM15, TRIM16, TRIM28, TRIM71, TRIP11, TRPM4, TRPS1, TRPV4, TSC2, TSKU, TSPEAR, TST, TTN, TUBB, TUBB3, TUFT1, TWIST1, TXLNG,
TXNIP, UGCG, UMOD, UNC5C, UPK1A, UPK1B, UPK2, UPK3A, UQCC2, USF3, USH1C, USH2A, USP19, VANGL2, VASN, VASP, VAX2, VCL, VDAC1, VDR, VEGFA, VEZF1, VGLL4, VIL1, VPS13B,
VPS54, VRK3, VSIG1, VTN, WAS, WDPCP, WDR1, WDTC1, WFDC2, WHRN, WLS, WNK4, WNT1, WNT10A, WNT10B, WNT11, WNT16, WNT2, WNT2B, WNT3, WNT3A, WNT4, WNT5A, WNT5B, WNT6,
WNT7A, WNT7B, WNT8A, WNT9A, WT1, WWTR1, XBP1, YAP1, YBX1, YY1, ZBED2, ZBTB16, ZBTB18, ZBTB40, ZBTB7B, ZDHHC21, ZDHHC7, ZEB1, ZFP36, ZFP36L1, ZFP64, ZFPM1, ZFPM2, ZIC3, ZNF219,
ZNF358, ZNF516, ZNF703, ZNF750, ZNF800

Gene set: GOBP_TISSUE_DEVELOPMENT
tissue development
Exact source: GO:0009888
